Gene list: OPTN Effects on NF-kB Signaling in Glaucoma
Species: Homo sapiens
Database: Enrichr library Elsevier Pathway Collection
Set type: genes taking part in a curated pathway
Resource: http://www.transgene.ru/disease-pathways/

Genes (26):
- BAX (BCL2 associated X, apoptosis regulator)
- BCL2 (BCL2 apoptosis regulator)
- BID (BH3 interacting domain death agonist)
- CASP3 (caspase 3)
- CASP8 (caspase 8)
- CASP9 (caspase 9)
- CHUK (component of inhibitor of nuclear factor kappa B kinase complex)
- CNTN2 (contactin 2)
- CYCS (cytochrome c, somatic)
- CYLD (CYLD lysine 63 deubiquitinase)
- FADD (Fas associated via death domain)
- FAS (Fas cell surface death receptor)
- FASLG (Fas ligand)
- IKBKB (inhibitor of nuclear factor kappa B kinase subunit beta)
- IKBKG (inhibitor of nuclear factor kappa B kinase regulatory subunit gamma)
- MAP3K7 (mitogen-activated protein kinase kinase kinase 7)
- NFKBIA (NFKB inhibitor alpha)
- OPTN (optineurin)
- RIPK1 (receptor interacting serine/threonine kinase 1)
- TAX1BP1 (Tax1 binding protein 1)
- TNF (tumor necrosis factor)
- TNFAIP3 (TNF alpha induced protein 3)
- TNFRSF1A (TNF receptor superfamily member 1A)
- TNFRSF1B (TNF receptor superfamily member 1B)
- TRADD (TNFRSF1A associated via death domain)
- TRAF2 (TNF receptor associated factor 2)
